# endothelial tube morphogenesis (GO:0061154)

Organism: Homo sapiens
Source: miEAA, GO Annotations mature

microRNAs (1):
- hsa-miR-21-5p
